# ZNF726 (zinc finger protein 726)

Organism: Homo sapiens
Source: ChEA3 tissue library, liver
Content: genes co-expressed with the factor in samples of this tissue

Co-expressed genes (300):
AC073065.3, ZNF793, RP11-307A17.2, ZNF101, TERB1, ZNF99, NPFFR1, RP11-648O15.1, ZNF716, MRPS17P1, DLEU1, ZKSCAN3, CFAP97D1, NANOG, IZUMO2, ZNF382, ZNF556, SLC35E3, OR7D2, ZNF554, TSSC2, DUSP28, AL354828.2, RPS6KA5, DMC1,
ZNF829, ELOCP33, ZNF713, SPC25, AC004813.1, CFAP107, NEK5, LRRC57, CACNG8, SAG, RNFT2, KIR3DX1, RP11-586D19.1, DDX25, ZIM3, HELB, ZNF492, ATP1A4, DRAXIN, AC010886.2, RP11-77H9.1, AC017081.1, AC017081.3, ZNF506, RP11-2I17.1,
PPP5D1P, AL049794.1, BCAS4, RP11-124D2.7, TMEM236, AL023875.1, MORN3, HINFP, ZNF347, PSPN, CYP4F8, METTL2B, WDR31, RP5-961K14.2, P2RX5-TAX1BP3, SLC36A2, CTD-2521M24.4, ZNF431, CRLF3, AC010287.1, ZNF835, LRRC36, OPHN1, SSBP2, RP11-382D8.5,
RPS20P22, ZBTB8B, OPRD1, TCF23, C2orf81, ZNF440, SLC52A1, TSPAN10, SMAD2, CHST6, SLC24A4, ZNF766, KRTAP9-6, ANKRD62, SLC19A4P, ZNF595, MTCO1P25, ORC6, ZNF665, ASB18, DISP2, C1orf167, ORC4, RP11-229P13.2, MYT1L,
FAM227A, HAP1, ZNF257, RP11-169L17.3, SLC9A4, ZNF850, NUDT19, AC073333.1, PCBD2, ZNF8, NOS1, IZUMO1, POLR2J3, MGAT4C, HTN1, POLN, ZNF714, RBM22P2, PXMP4, PTGES3L, HMGB1P39, RP11-266I3.1, ZNF843, UQCRHL, OR4A14P,
ASTN2, ATAD5, KCNA7, AP006285.1, AP006285.2, TADA2A, CTRC, SLC24A2, ACBD7, SPACA9, BNIP3P28, RP11-809N15.3, CEP135, RP11-624J6.2, KCNRG, RP11-10O17.1, ZNF273, XRCC2, AC110926.4, ZNF321P, C4orf36, ZNF708, MTRFR, EIF4E, TPTEP1,
ZNF620, AP4S1, ZNF383, CHST12, CCDC122, MCF2L2, DOCK8-AS1, TSLIG3C, NOS2P3, HTN3, RP11-390M11.1, ZNF90, GSTO2, PNLIPRP1, RP11-583F2.1, GTF2IP11, TRIM13, AFG2A, AC016712.1, TBC1D8B, RNF222, RP11-153I24.5, PDZD7, LRRC74B, LRRC37A9P,
CYB5R5, FLJ42102, AC009967.3, ATG10, RSPH9, ZNF724, ZNF283, RP5-1000K24.2, KLHL6, SANBR, RASEF, KCTD19, LA16C-431H6.6, DPY19L2P2, GSG1, SLC14A2, AC074019.2, ADGRD2, DDX50P1, CENPL, ST8SIA5, INGX, POC1B, RP11-402K9.1, RP11-58E21.1,
GABPB2, ACSBG1, AF111168.1, KIF6, AC105339.1, CDKAL1, STMND1, RPL21P135, AC073551.1, LRTOMT, POU5F1B, MTND1P10, C2orf68, REXO1L1P, UBXN2A, RP11-420K14.6, PABIR3, WDR17, C9orf85, RP11-484L7.1, TRMT10B, RP4-701O16.5, ZBTB25, CTC-539A10.7, ZNF429,
OLA1P3, TRAPPC2, PCDHA9, KCNMB1, SLC26A8, GRM6, STAG3L3, TMEM17, MOBP, NEDD4, ZNF681, AC005176.2, RP11-315D16.2, GYG2P1, KPNA5, SPDYE3, MIPOL1, CFAP251, NACA4P, IGHVII-30-43, RP11-331G2.6, MAPKAPK5, ZBTB8A, SV2C, MEIOC,
MYCBPAP, TLL2, ZNF43, CIMIP5, AC111200.2, BRI3BPP1, CCDC27, KLHL33, CTB-167G5.6, RP13-130D24.1, GRAMD4P3, ACOT11, SLC7A14, SPIB, CEP41, NIBAN3, MBD5, RPS6P20, CTC-543D15.1, TEX9, SCLT1, WDPCP, KCNJ14, ARSG, SPINK9,
TCEANC2, ZNF891, FTH1P4, CTB-134H23.3, TMEM212, CCDC157, FBXL20, SLITRK5, MLANA, CYSLTR1, GLB1L3, ABRAXAS1, ZNF552, ELAPOR1, SIDT1, LDHAL6CP, NLRP8, KIAA2012, RP11-570L14.1, ZFP14, HMGB1P5, PDCD6IPP2, SPATA31A7, AP5S1, MMS22L
